GO term: protein heterotetramerization
Species: Macaca mulatta
Database: Gene Ontology annotations
Description: The formation of a protein heterotetramer, a macromolecular structure consisting of four noncovalently associated subunits, of which not all are identical.
Identifier: GO:0051290
Synonyms: protein heterotetramer assembly; protein heterotetramer biosynthesis; protein heterotetramer biosynthetic process; protein heterotetramer formation
Parent terms: is a protein tetramerization; is a protein heterooligomerization
Aspect: biological process
Evidence codes: IEA electronic annotation

Genes annotated directly: involved in, IEA (13):
- CPSF7 (cleavage and polyadenylation specific factor 7)
- CPSF6 (cleavage and polyadenylation specific factor 6)
- PKD2 (polycystin 2, transient receptor potential cation channel)
- GRIA3 (glutamate ionotropic receptor AMPA type subunit 3)
- CBR4 (carbonyl reductase 4)
- NUDT21 (nudix hydrolase 21)
- KRT10 (keratin 10)
- KRT1 (keratin 1)
- RRM1 (ribonucleotide reductase catalytic subunit M1)
- PKD1 (polycystin 1, transient receptor potential channel interacting)
- FARSB (phenylalanyl-tRNA synthetase subunit beta)
- HSD17B8 (hydroxysteroid 17-beta dehydrogenase 8)
- FARSA (phenylalanyl-tRNA synthetase subunit alpha)
